Therapeutic Target Database, successful target

Drugs by highest clinical status
Approved: Bimekizumab

Function: The heterodimer formed by IL17A and IL17F is a ligand for the heterodimeric complex formed by IL17RA and IL17RC. Involved in stimulating the production of other cytokines such as IL6, IL8 and CSF2, and in regulation of cartilage matrix turnover. Also involved in stimulating the proliferation of peripheral blood mononuclear cells and T-cells and in inhibition of angiogenesis. Plays a role in the induction of neutrophilia in the lungs and in the exacerbation of antigen-induced pulmonary allergic inflammation. Ligand for IL17RA and IL17RC.
Class: Cytokine: interleukin
Synonyms: Interleukin-17F; IL-17F
Gene: IL17F
Target: Cytokine ML-1 (IL17F)
